Set: ubiquitin-like protein conjugating enzyme binding (GO:0044390)
Species: Drosophila melanogaster
Database: FlyEnrichr library GO Molecular Function 2018
Set type: genes annotated to a Gene Ontology molecular function

Genes (26):
Aos1, ari-1, ari-2, ben, CG12362, CG2681, CG32369, CG32847, CG33144, CG3356, CG44271, CG8141, Diap1, nopo, p53, park, Rpn10, rpr, SCCRO, SCCRO3, SCCRO4, sina, sinah, sordd1, sordd2,
Uev1A
